# RASL11B

Organism: Homo sapiens
Source: miEAA, NPInter mature

microRNAs (42):
hsa-miR-105-3p, hsa-miR-106a-3p, hsa-miR-106b-3p, hsa-miR-1246, hsa-miR-139-3p, hsa-miR-145-3p, hsa-miR-17-3p, hsa-miR-183-3p, hsa-miR-205-3p, hsa-miR-2054, hsa-miR-20a-3p, hsa-miR-20b-3p, hsa-miR-30b-3p, hsa-miR-3119, hsa-miR-3163, hsa-miR-3192-5p, hsa-miR-32-3p, hsa-miR-330-3p, hsa-miR-376c-3p, hsa-miR-4275, hsa-miR-4289, hsa-miR-4328, hsa-miR-493-3p, hsa-miR-508-3p, hsa-miR-519a-3p,
hsa-miR-519b-3p, hsa-miR-519c-3p, hsa-miR-519d-3p, hsa-miR-520f-3p, hsa-miR-526b-3p, hsa-miR-548a-5p, hsa-miR-548b-3p, hsa-miR-548c-3p, hsa-miR-548d-3p, hsa-miR-548h-5p, hsa-miR-548i, hsa-miR-548j-5p, hsa-miR-548w, hsa-miR-582-3p, hsa-miR-600, hsa-miR-655-3p, hsa-miR-93-3p
